Parathyroid hormone receptors
Homo sapiens, HGNC gene groups

There are two known parathyroid hormone receptors in mammals termed PTH1R and PTH2R. These receptors bind parathyroid hormone and are members of the GPCR family of transmembrane proteins.   parathyroid hormone 1 receptor (PTH1R) is the classical PTH receptor, is expressed in high levels in bone and kidney and regulates calcium ion homeostasis through activation of adenylate cyclase and phospholipase C.     parathyroid hormone 2 receptor (PTH2R) is expressed primarily in the central nervous system, pancreas, testis, and placenta.

Identifier: HGNC group 270
Parent terms: subgroup of G protein-coupled receptors, Class B secretin-like

Members (2):
- PTH1R (parathyroid hormone 1 receptor)
- PTH2R (parathyroid hormone 2 receptor)
